Organism: Homo sapiens
Source: Enrichr library Jensen COMPARTMENTS
Set type: proteins located in a subcellular compartment
Resource: http://compartments.jensenlab.org/

Genes (160):
ABCB6, ACACB, ACSL1, ACSL3, ACSL4, ACSL5, ACSL6, AGK, AGPAT5, AIFM2, AKAP1, AMBRA1, ANKZF1, ARG1, ARMCX3, ASS1, ATF2, ATP5MC2, ATP5MC3, BAD, BAK1, BAX, BBC3, BCL2, BCL2A1,
BCL2L1, BCL2L10, BCL2L11, BCL2L2, BCL2L2-PABPN1, BID, BMF, BNIP3, BNIP3L, BOK, BPHL, BRI3BP, CASP8, CISD1, CISD2, CNP, COASY, CPT1A, CPT1B, CPT1C, CYB5A, CYB5B, CYB5R3, CYP27B1, DDX3X,
DMPK, DNM1L, EPHA4, FIS1, FUNDC1, FUNDC2, GDAP1, GIMAP5, GJA1, GK, GK2, GPAM, GPAT2, HADHB, HAX1, HK1, HK2, IFI27, KMO, LETMD1, LPIN1, LRRK2, MAOA, MAOB, MARCHF5,
MAVS, MCL1, MFF, MFN2, MGARP, MGST1, MIEF1, MIEF2, MIGA1, MIGA2, MLXIP, MOAP1, MSTO1, MT3, MTARC1, MTARC2, MTCH2, MTERF3, MTOR, MTX1, MTX2, MTX3, MUL1, MYO19, MYOC,
NLRX1, NME1, OPA1, PGAM5, PGR, PHB2, PI4KB, PINK1, PLD6, PMAIP1, PPP1CC, PPP1R15A, PPP2R2B, QTRT1, QTRT2, RAB11FIP5, RAB32, RAF1, RHOT1, RHOT2, RMDN3, RNF185, RPS6KB1, RSAD2, RTN4IP1,
SAMM50, SARM1, SH3GLB1, SLC11A2, SLC25A46, SLC44A1, SLC8A3, SNN, SOX10, SPART, SPATA18, SPATA19, ST20, STING1, SYNJ2BP, TIGAR, TOMM20, TOMM20L, TOMM22, TOMM34, TOMM40, TOMM40L, TOMM5, TOMM6, TOMM7,
TOMM70, TSPO, USP30, VAMP1, VAT1, VDAC1, VDAC2, VDAC3, VPS13C, WASF1

Gene list: Mitochondrial outer membrane
